Organism: Arabidopsis thaliana
Source: Gene Ontology annotations
Aspect: biological process
Evidence codes: IBA biological aspect of ancestor; IEA electronic annotation; IMP mutant phenotype

Genes annotated directly (6):
- AT3G26610: acts upstream of or within, IMP PMID:24681615
- HAE (Leucine-rich receptor-like protein kinase family protein): acts upstream of or within, IMP PMID:23479623
- IDA (Putative membrane lipoprotein): acts upstream of or within, IMP PMID:23479623
- PME3: involved in, IMP PMID:21171891; IMP PMID:26183897; IBA; IEA
- QRT1: acts upstream of or within, IMP PMID:9744097 | involved in, IBA; IEA
- QRT2: acts upstream of or within, IMP PMID:9744097 | involved in, IBA

Genes annotated directly: involved in, IBA; IEA (37):
AT1G02810, AT1G05310, AT2G19150, AT2G26440, AT2G36700, AT2G36710, AT2G47280, AT2G47550, AT3G05610, AT3G06830, AT3G10720, AT3G17060, AT3G24130, AT4G02300, AT4G02320, AT4G15980, AT5G04970, AT5G07410, AT5G07420, AT5G07430, AT5G18990, AT5G19730, AT5G20860, AT5G26810, AT5G27870,
AT5G49180, AT5G61680, ATPMEPCRB, ATPMEPCRC, ATPMEPCRD, PE11, PME1, PME2, PME31, PME5, PME61, PPME1

Genes annotated directly: involved in, IEA (53):
- AT1G04680
- AT1G11370
- AT1G11590
- AT1G11920
- AT1G23200
- AT1G30350
- AT1G67750 (Pectate lyase family protein)
- AT2G02720 (Pectate lyase family protein)
- AT2G26450
- AT2G45220
- AT3G01270 (Pectate lyase family protein)
- AT3G05620
- AT3G07010
- AT3G09540
- AT3G24230 (Pectate lyase family protein)
- AT3G24670
- AT3G27400
- AT3G27980
- AT3G42160
- AT3G43270
- AT3G47400
- AT3G49220
- AT3G53190
- AT3G60730
- AT4G03930
- AT4G13210
- AT4G13710
- AT4G22090
- AT4G24780
- AT4G33230
- AT59 (Pectate lyase family protein)
- AT5G04310
- AT5G04960
- AT5G09280
- AT5G09760
- AT5G15110 (Pectate lyase family protein)
- AT5G48900
- AT5G51490
- AT5G51500
- AT5G55720
- AT5G63180
- AT5G64640
- PME38
- PME44
- PME7
- PMEPCRA (methylesterase PCR A)
- PMEPCRF
- PMR6
- RHS12 (root hair specific 12)
- RHS14 (root hair specific 14)
- VGD1
- VGDH1
- VGDH2 (VANGUARD-like protein)

Genes annotated directly: involved in, IBA (12):
ADPG1, AT3G15720, AT3G47670, AT4G02250, AT4G32370, AT4G32375, AT4G32380, AT4G35670, AT5G27530, AT5G44830, AT5G44840, PGAZAT

GO term: pectin catabolic process
The chemical reactions and pathways resulting in the breakdown of pectin, a polymer containing a backbone of alpha-1,4-linked D-galacturonic acid residues.
Identifier: GO:0045490
Synonyms: pectin breakdown; pectin catabolism; pectin degradation
Parent terms: is a polysaccharide catabolic process; is a pectin metabolic process
